Organism: Canis lupus familiaris
Source: Gene Ontology annotations
Aspect: molecular function
Evidence codes: IBA biological aspect of ancestor; IEA electronic annotation

Genes annotated directly (1):
- GLRB (glycine receptor beta): contributes to, IBA; IEA | enables, IEA

Genes annotated directly: contributes to, IBA | enables, IEA (4):
GLRA1, GLRA2, GLRA3, GLRA4

GO term: extracellularly glycine-gated chloride channel activity
Enables the transmembrane transfer of a chloride ion by a channel that opens when glycine is bound by the channel complex or one of its constituent parts on the extracellular side of the plasma membrane.
Identifier: GO:0016934
Synonyms: extracellular-glycine-gated chloride channel activity
Parent terms: is a inhibitory extracellular ligand-gated monoatomic ion channel activity; is a chloride channel activity; is a extracellularly glycine-gated ion channel activity; is a ligand-gated monoatomic anion channel activity
